Organism: Homo sapiens
Source: Gene Ontology annotations
Aspect: biological process
Evidence codes: ISS sequence or structural similarity

Genes annotated directly (1):
- ZEB2 (zinc finger E-box binding homeobox 2): involved in, ISS PMID:24769727

GO term: positive regulation of melanocyte differentiation
Any process that activates or increases the frequency, rate or extent of melanocyte differentiation.
Identifier: GO:0045636
Synonyms: positive regulation of melanophore differentiation; up regulation of melanocyte differentiation; up-regulation of melanocyte differentiation; upregulation of melanocyte differentiation
Parent terms: is a regulation of melanocyte differentiation; is a positive regulation of pigment cell differentiation
Regulates: positively regulates melanocyte differentiation
